Organism: Homo sapiens
Source: ChEA3 tissue library, lymphatic
Content: genes co-expressed with the factor in samples of this tissue

Co-expressed genes (300):
DCK, POLDIP3, CYP2R1, SETDB1, C1orf52, REM2, CCDC69, CYB561D1, H3P6, KIF21B, ZFAND4, RNASEL, MTO1, PPOX, ZC3HAV1, PIK3R5, PLCD1, IRF1, ASB1, C1DP1, CLK3, MRPL37P1, ST8SIA4, PHF21A, PGLYRP1,
TOP3B, RPS6KA1, IL10RB, DTX2P1, CCDC134, MSS51, DHX8, UST, NIBAN1, GIMAP2, STAT5B, COX19, EMC3-AS1, PMS2P7, AREL1, IL12RB1, TMEM71, PLCXD2, PIK3CD, ST20, NLRP6, CRIPTOP6, ANKRA2, RP11-34P13.15, TMUB2,
GPR132, LLNLF-173C4.1, SMIM1, C19orf47, NAMPTP1, LLNLF-173C4.2, STAG3L1, TMC5, ADRB2, CYP2D7, KLHL2P1, RIPK3, MBP, TBX6, DOCK2, C2orf42, RPL23A, MADD, CNOT2, TMEM267, ERN1, NICN1, AC004951.5, DMAP1, STK10,
SERBP1P1, BRD7P4, NDOR1, ZBTB7A, TMEM8B, ADAM8, NPM1P33, SMYD4, IL6STP1, RGS14, ARHGAP30, EIF3FP3, TENT2, CLEC4E, CTC-559E9.6, TBC1D15, BIN2, GPR141, TPMTP1, FAM78A, PVRIG, MYO1F, ZFAND6, FGD3, NIFKP4,
ZNF767P, CLEC7A, CH17-64J14.4, AGO4, GALNT12, TSPOAP1, GRK2, KCNAB2, UNC13D, PDCD4, GNRHR2, WDR37, ZNF324B, CERK, EWSR1, PGPEP1, NT5C2, HIPK1, ZFAND2B, FPR2, HPS1, TRAF3IP3, EID2B, RFX1, PSD4,
NFRKB, MEI1, MAEA, AC006978.6, SEMA4D, LYSMD4, ARHGDIB, HELQ, ZNF319, MYO1G, ADPRM, FBXW2, ABCD2, ACAP1, IGHVII-15-1, RP13-650G11.1, RASGRP4, EIF1AXP1, SOS2, CTC1, ZDHHC18, RAB4B-EGLN2, HCG4P7, CH17-260O16.1, GS1-124K5.12,
IRS2, ZNF699, IL18RAP, AC069368.3, R3HCC1L, CHST11, CCDC93, FAM90A22, HYCC2, ABCC1, RP11-669M2.2, AC104698.2, CORO7, RP11-514O12.4, AD000671.6, RASSF2, DCLRE1C, CDKN2AIP, RP11-518K17.4, ARRB2, ADGRE4P, IL16, PILRA, RBM14-RBM4, RP1-32I10.11,
RP11-817O13.1, LEPROTL1, RAF1, RP5-837O21.8, IGLV3-2, DKC1, LCK, AGBL3, CTC-487M23.8, TYW1B, RP11-61G24.1, NAP1L4, DEFA11P, SLC2AXP1, SPSB2, OR10AF1P, SNRPGP19, GPR35, RP11-1072C15.7, AC006014.8, CDY11P, AC006328.9, AC108868.3, CTD-2335O3.2, ARHGEF6,
ZYXP1, IFITM10, AL133475.1, AC063979.1, RP11-550A9.1, RP11-510I6.3, RP11-745A24.3, RP11-489M13.2, AC090955.5, MRPS31P1, RP11-548K12.9, CYP4F22, NDUFA12P1, RP11-273P3.1, TRO, TRIM60P11Y, KLF13, RP11-78E6.1, AE000659.41, RNF24, RP11-338N12.1, OR9S24P, LARP1BP3, RP11-200A13.3, CAMK1D,
RP1-276J11.3, RFKP2, RP11-313I2.8, RP13-146A14.1, MTND4LP18, RP1-8B22.2, CTD-2535P7.2, FAM166AP9, OR9M1P, RP11-14J16.1, NTF6B, RP1-269O5.3, RP13-60P5.2, WI2-88277B6.1, RP11-366M4.19, SEPTIN14P21, HIGD1AP5, OR52Z1, CTC-575C13.3, MIEF2, AC006133.7, CDRT15P5, CTD-2272G21.1, USP17L27, USP17L28,
USP17L29, USP17L30, RP11-555K2.1, ATP8A2P2, AC226150.3, RP11-1277H1.3, CHEK2P5, RP11-573C10.1, DNM1P48, RP11-841C19.4, RP11-1081K18.1, RP11-1072N2.4, RP11-510N19.2, RP11-10A7.1, RP11-397A15.4, N4BP2L1, MTND1P31, RP11-782E2.2, RNPEPL1, AC099799.1, AC009491.1, MTND6P1, MED13P1, RP11-147B8.2, USP17L5,
RP11-5P18.11, IGHVIII-67-3, AC011233.2, CTA-369K23.1, HSFY6P, MTCO2P7, MTND1P29, RP11-284H12.1, RP11-488I4.2, RP11-510D21.2, RP11-774G5.1, RP3-388N15.2, SNRPFP3, USP9YP19, RP11-703P11.1, RP11-10A14.8, RP11-552J9.13, TUBBP11, XXBAC-BPG118E17.10, AP000445.2, RP11-556G22.1, MTND6P33, RP11-359P18.2, OR4K4P, ARAFP3

Transcription factor: NRF1 (nuclear respiratory factor 1)
